Set: response to cAMP (GO:0051591)
Species: Drosophila melanogaster
Database: FlyEnrichr library GO Biological Process GeneRIF
Set type: genes linked to the term through PubMed papers that mention both

Genes (14):
hh, htt, CrzR, Crz, Cirl, CrebB, ihog, N, FMRFa, dnc, boi, hang, ptc, Pka-C1
